Set: regulation of smooth muscle cell migration
Species: Homo sapiens
Database: Harmonizome dataset GO Biological Process Annotations 2025
Description: Any process that modulates the frequency, rate or extent of smooth muscle cell migration. (Gene Ontology, GO_0014910)
Link: http://amigo.geneontology.org/amigo/term/GO:0014910
Set type: biological process
Association: gene-biological process associations from curated gene annotations
Measurement: association by literature curation

Genes (20):
- SORL1 (sortilin related receptor 1)
- PDGFRB (platelet derived growth factor receptor beta)
- VTN (vitronectin)
- CCL5 (C-C motif chemokine ligand 5)
- PDGFA (platelet derived growth factor subunit A)
- NDRG4 (NDRG family member 4)
- ACE (angiotensin I converting enzyme)
- IGFBP5 (insulin like growth factor binding protein 5)
- IGFBP3 (insulin like growth factor binding protein 3)
- SERPINE1 (serpin family E member 1)
- BMPR1A (bone morphogenetic protein receptor type 1A)
- C1D (C1D nuclear receptor corepressor)
- CCN4 (cellular communication network factor 4)
- S100A11 (S100 calcium binding protein A11)
- PDGFB (platelet derived growth factor subunit B)
- TRIB1 (tribbles pseudokinase 1)
- IGF1 (insulin like growth factor 1)
- PLAU (plasminogen activator, urokinase)
- SLIT2 (slit guidance ligand 2)
- NRP1 (neuropilin 1)
